Organism: Homo sapiens
Source: Enrichr library DisGeNET
Set type: genes associated with a disease
Resource: https://www.disgenet.org

Genes (31):
ABL1 ATRX BCR BRCA1 BRCA2 CCK CDKN2A DAXX GHRL KRAS KRT1 KRT10 LEP NAMPT PALB2 PALLD PCCA PCCB PIK3R1 POLG RHBDF2 RRM2B RUNX1 SLC25A26 SLC2A2
SLC39A4 SLC6A4 SMAD4 TGFB1 TP53 TYMP

Set: Decrease in appetite
